PRR29-AS1
Homo sapiens, Enrichr library lncHUB lncRNA Co-Expression

Set type: genes whose expression correlates most with the named gene across public RNA-seq samples
Resource: https://amp.pharm.mssm.edu/lnchub/

Genes (100):
AK8, AKAP14, ANKRD66, APOBEC4, ARMC3, C10orf95, C11orf97, C6orf118, CAPSL, CATSPERD, CCDC17, CCDC187, CCDC40, CDHR4, CFAP100, CFAP107, CFAP126, CFAP144, CFAP161, CFAP184, CFAP206, CFAP263, CFAP43, CFAP45, CFAP46,
CFAP52, CFAP53, CFAP57, CFAP65, CFAP77, CFAP90, CFAP97D2, CFAP99, CIBAR2, CIMAP3, CIMIP1, CIMIP6, CLXN, CNGA4, CROCC2, DCDC2B, DNAAF3, DNAAF6, DNAAF8, DNAH3, DNAI1, DNAI4, DRC1, DRC2, DRC3,
DRC7, ENO4, FAM216B, FAM81B, FANK1, FOXJ1, GAS2L2, LDLRAD1, LOC102723475, LRRC18, LRRC23, LRRC43, LRRC46, LRRC71, LRRC74B, MAP3K19, MORN5, NME9, NPHP1, ODAD1, ODAD4, PIERCE1, PPIL6, PRR29, RIBC1,
ROPN1L, RSPH1, RSPH4A, SAXO2, SAXO4, SNTN, SPA17, SPACA9, SPAG8, SPEF1, SPMIP6, STOML3, TEKT1, TEKT2, TEKT4, TMEM231, TOGARAM2, TPPP3, TTC21A, TUBA4B, UBXN10, VWA3B, WDR38, ZMYND10, ZNF474
